Transcription factor: SCRT1 (scratch family transcriptional repressor 1)
Species: Homo sapiens
Database: ChEA3 tissue library, brain
Content: genes co-expressed with the factor in samples of this tissue

Co-expressed genes (300):
KLC2, PDZD4, BRSK1, IQSEC3, TMEM151B, AJM1, SLC8A2, MAPK8IP3, SLC22A17, EEF1A2, KIFC2, KCNC3, MAPK8IP2, HCN2, PIP5K1C, MAP3K10, SCAMP5, NRXN2, PHYHIP, GDI1, CPLX1, PRRT2, DLG4, ATP1A3, GRK2,
RP5-1187M17.10, TLE5, SCN1B, STXBP1, DMTN, LMTK3, STX1B, UNC5A, AGAP3, JPH4, FBXL16, CPLX2, KNDC1, ADAM11, AC255361.1, ACAP3, CAMTA2, FKBP8, PACSIN1, GABRD, CBX7, SYN1, FAIM2, PPP2R5B, LYNX1,
NYAP1, PRKAR1B, TUBB4A, MAPRE3, SEPTIN5, JPH3, CLSTN3, ABTB1, PRRT1, FAM131B, ASPNAT, DNM1, SYNGR1, SLC12A5, SNCB, CDH22, CLIP3, PANX2, IQSEC2, RAB3A, TMEM59L, GNAO1, DIRAS1, PPFIA3, NCDN,
GPR162, PKD1, CEP170B, SHANK1, CNTNAP1, HR, CRTC1, SPOCK2, KCNAB2, MAPK8IP1, RUNDC3A, WBP2, GOLGA7B, CAMK2B, TNK2, ATP6V1G2, ADGRL1, MCF2L, SLC17A7, DAB2IP, PSD, CAMKK2, MINK1, STMN3, IQSEC1,
SRCIN1, ATN1, TOM1L2, GRIN1, SLC6A17, KCNJ9, SLC6A7, NDRG4, DGKZ, CLSTN1, ABHD8, APBB1, FBXO41, CASKIN1, CEND1, TMCC2, RUSC2, LGI3, CTIF, DNAJB2, IGSF8, PPP1R9B, DUSP8, TPPP, ENO2,
SPTBN2, ARHGEF25, GABBR1, NEURL1, GRIN2C, TTBK1, NPTX1, BEGAIN, KIF1A, SNPH, SV2A, SIRPA, PRKCG, RPH3A, KCNC1, HID1, NCS1, HRH3, GALNT9, MEF2D, MTSS2, SYP, RGS11, APLP1, NISCH,
RBFOX3, PPFIA4, TOLLIP, CACNG7, KCNQ2, ATP1A1, YPEL3, PDIA2, MAST1, BRSK2, GRINA, PLCH2, ITPK1, SH3GL2, ZER1, THRA, CHRD, OGDHL, ABCA2, LMTK1, LRRC4B, HAPLN4, PRKCZ, PLEKHM2, GIT1,
TMEM240, ARHGAP23, B3GAT1, PRR36, DLGAP3, SLC25A23, AGAP2, RASGRF1, MT-ND2, NRGN, EVI5L, GSK3A, SAMD14, PTK2B, CKMT1B, SPRYD3, VWA5B2, SBF1, CDK5R2, TMEM63C, TEF, ADAP1, SEZ6L2, CLIP2, KIAA0513,
PNMA8B, TLE2, ADGRB2, CIC, NAPA, SYT7, FBXO44, SNAP91, RHBDL1, GGT7, FAM163B, RAP1GAP, SH3GLB2, PPP2R2C, ALDOC, NR1D1, PALM, NFIX, MGAT3, RIMS3, CADM3, MADD, TNXB, MT-ND4L, PIANP,
SEMA3G, CAMKK1, SLC6A1, SEMA6B, KLHDC3, CA11, PPP1R12C, RNF112, SCAF1, EPHB6, ARHGDIG, MT-ND1, PDXP, MGLL, NXPH3, ZBTB4, ABCA3, MAPT, SCN2B, KCNH3, HDAC5, DNAJC5, NPDC1, NDRG2, HTR5A,
CRHR1, EPB41L1, MGAT5B, CACNB1, PITPNM3, CAMK2N2, KIF5A, BTBD2, RTN1, USF2, SLC25A22, GRAMD1B, ASPHD1, CACNA1I, ROGDI, RASD2, CD99L2, BCL2L2, ATP6V0E2, ATP13A2, RAP1GAP2, TNFSF12, ST6GALNAC6, NPTXR, ZFYVE28,
CHGB, YPEL4, ATXN7L3, CABP1, VAMP2, CALY, SULT4A1, ARHGEF4, RAPGEFL1, MLLT6, CTSF, ADORA1, GRM4, CALM3, ABCC8, REEP2, CRY2, CLEC2L, SHISA8, L1CAM, NGEF, KCTD2, BSN, KIF3C, ATP6V0A1
